Organism: Mus musculus
Source: Enrichr library MGI Mammalian Phenotype Level 4 2024
Set type: genes associated with a phenotype
Resource: http://www.informatics.jax.org/

Genes (46):
Elmo1, Adra1b, Piwil2, Rara, Phf13, Insl6, Cyp26b1, Dkkl1, Spink2, Ahr, Adrm1, Mybl1, Rbm5, Golga3, Osbp2, Nxf2, Boll, Tert, Hormad2, CGB1, Hormad1, Ctcfl, DYNLT2, Topaz1, Zbtb16,
Exo1, Vasn, Hsf2, Ranbp1, Dmrtb1, M1ap, Zfp148, Plekha5, Septin12, Tdrd5, Alkbh5, Mcm9, Trp53, Mcm8, Hsp90aa1, Spout1, Fasl, Kdm4d, Endog, Rad21l, Smc1b

Gene list: Abnormal Male Germ Cell Apoptosis MP:0008280
